antigen processing and presentation
Homo sapiens, Harmonizome dataset Biocarta Pathways

The process in which an antigen-presenting cell expresses antigen (peptide or lipid) on its cell surface in association with an MHC protein complex. (Gene Ontology, GO_0019882)

Link: http://cgap.nci.nih.gov/Pathways/BioCarta/h_mhcPathway
Set type: pathway
Association: protein-pathway associations from curated pathways
Measurement: association by literature curation

Genes (12):
TAP2, TAP1, B2M, PSMB6, PSMB9, HLA-A, PSMB5, HLA-DRB1, PSMB8, KLK3, CD74, HLA-DRA
